Organism: Homo sapiens
Source: miEAA, GO Annotations indirect mature

microRNAs (55):
- hsa-miR-1184
- hsa-miR-1227-3p
- hsa-miR-1238-3p
- hsa-miR-1827
- hsa-miR-3198
- hsa-miR-3613-3p
- hsa-miR-3664-3p
- hsa-miR-371a-5p
- hsa-miR-371b-5p
- hsa-miR-372-5p
- hsa-miR-373-5p
- hsa-miR-3929
- hsa-miR-4252
- hsa-miR-4309
- hsa-miR-4418
- hsa-miR-4433a-3p
- hsa-miR-4464
- hsa-miR-4478
- hsa-miR-4486
- hsa-miR-4537
- hsa-miR-4649-3p
- hsa-miR-4649-5p
- hsa-miR-4653-3p
- hsa-miR-4680-5p
- hsa-miR-4695-5p
- hsa-miR-4722-5p
- hsa-miR-4748
- hsa-miR-4768-3p
- hsa-miR-4793-3p
- hsa-miR-485-5p
- hsa-miR-508-5p
- hsa-miR-509-3-5p
- hsa-miR-509-5p
- hsa-miR-510-5p
- hsa-miR-512-5p
- hsa-miR-5186
- hsa-miR-550b-2-5p
- hsa-miR-5692a
- hsa-miR-616-5p
- hsa-miR-6512-3p
- hsa-miR-661
- hsa-miR-665
- hsa-miR-670-3p
- hsa-miR-6720-5p
- hsa-miR-6729-5p
- hsa-miR-6808-5p
- hsa-miR-6849-3p
- hsa-miR-6884-5p
- hsa-miR-6893-5p
- hsa-miR-7156-3p
- hsa-miR-7160-5p
- hsa-miR-766-3p
- hsa-miR-7703
- hsa-miR-939-3p
- hsa-miR-940

microRNA set: regulation of interleukin-8 production (GO:0032677)
